GO term: excitatory synapse
Species: Canis lupus familiaris
Database: Gene Ontology annotations
Description: A synapse in which an action potential in the presynaptic cell increases the probability of an action potential occurring in the postsynaptic cell.
Identifier: GO:0060076
Parent terms: is a synapse
Child terms with annotated genes: parallel fiber to Purkinje cell synapse (12); asymmetric, glutamatergic, excitatory synapse (8)
Aspect: cellular component
Evidence codes: IBA biological aspect of ancestor; IEA electronic annotation

Genes annotated directly (3):
- ITGA3 (integrin subunit alpha 3): located in, IEA
- SHANK1 (SH3 and multiple ankyrin repeat domains 1): located in, IEA
- SLC17A8 (solute carrier family 17 member 8): located in, IEA

Genes annotated directly: is active in, IBA | located in, IEA (4):
SYNDIG1 SLC17A7 SLC17A6 AKAP5

Further genes annotated to more specific terms (19):
ADGRB3 C1QL1 C1QL2 CADPS2 CALB2 CBLN1 CBLN3 CNTN6 CTNNA2 GRID2 GRID2IP ITGB1 KCNJ3 KCNJ9 PLXNA4 PLXNC1 PPFIA4 SORT1 UNC13C
